# abnormal drinking behavior

Organism: Homo sapiens
Source: Harmonizome dataset HPO Gene-Disease Associations
Set type: phenotype
Association: gene-phenotype associations by mapping disease genes to disease phenotypes
Measurement: association by data aggregation

Abnormal consumption of fluids with excessive or insufficient consumption of fluid or any other abnormal pattern of fluid consumption. (Human Phenotype Ontology, HP_0030082)

Genes (14):
NPHP4, KCNJ5, CTNS, TMEM67, NPHP3, AQP2, KCNJ1, SLC5A2, AVPR2, CASR, SLC12A3, KCNJ10, CLDN16, NPHP1

Link: http://compbio.charite.de/hpoweb/showterm?id=HP:0030082
